G/T mismatch-specific thymine-DNA glycosylase activity
Macaca mulatta, Gene Ontology annotations

Hydrolyzes mismatched double-stranded DNA and polynucleotides, releasing free thymine and leaving an apyrimidinic (AP) site.

Identifier: GO:0141016
Parent terms: is a pyrimidine-specific mismatch base pair DNA N-glycosylase activity
Aspect: molecular function
Evidence codes: IEA electronic annotation

Genes annotated directly (1):
- TDG (thymine DNA glycosylase): enables, IEA
